IMP salvage
Candida albicans SC5314, Gene Ontology annotations

Any process which produces inosine monophosphate from derivatives of it, without de novo synthesis.

Identifier: GO:0032264
Parent terms: is a IMP biosynthetic process; is a purine ribonucleotide salvage
Aspect: biological process
Evidence codes: IBA biological aspect of ancestor; IEA electronic annotation

Genes annotated directly (2):
- CAALFM_C203360WA (AMP deaminase): acts upstream of or within, IEA
- HPT1 (hypoxanthine phosphoribosyltransferase): involved in, IBA
